Organism: Homo sapiens
Source: Harmonizome dataset COSMIC Cell Line Gene CNV Profiles
Set type: cell line
Association: gene-cell line associations by copy number variation of gene across cell lines
Measurement: copy number variation by microarray

High copy number (28):
TMEM121B, HDHD5-AS1, CECR3, ADA2, IL17RA, HDHD5, TUBA8, PEX26, FLJ41941, MICAL3, USP18, BCL2L13, CECR2, SLC25A18, BID, MIR3198-1, ATP6V1E1, HSFY1P1, GAB4, IGKV1-12, MIR648, CECR7, TPTEP1, ANKRD62P1-PARP4P3, CCT8L2,
XKR3, TMEM212, PLD1

Low copy number (68):
GUCY1B1, MIR3688-2, MIR3688-1, FNIP2, CTSO, ASIC5, SPMIP2, TDO2, GABRG1, GABRA4, TTC3P1, MAGEE2, COX7B2, GABRA2, SBNO2, FGF12, MB21D2, CCDC190, FCGR3A, GLRB, YIPF7, RXFP1, GUF1, GASK1B, GNPDA2,
PDGFC, MAP9, GUCY1A1, GRIA2, PPID, NPY2R, ETFDH, C4orf46, LOC340017, TMEM144, RAPGEF2, TPRG1, LPP-AS2, FLJ42393, TP63, TPRG1-AS2, CLDN16, TMEM207, CLDN1, IL1RAP, P3H2, MIR944, GMNC, SNAR-I, OSTN,
UTS2B, CCDC50, PYDC2, RHD, FCGR3B, FCGR2C, HSPA7, KCTD8, FSTL5, CELSR1, LPP, FCGR2B, KRTAP2-4, KRTAP2-3, AMER1, ASB12, MTMR8, BTNL3

Gene set: CAOV-3
